Complete Hearing Loss
Homo sapiens, DisGeNET, curated associations

UMLS: C0581883
Class: Finding

Associated genes (20):
- JAG1 (jagged canonical Notch ligand 1): score 0.30; CTD; 1 papers
- AK2 (adenylate kinase 2): score 0.30; CTD; 1 papers
- BDNF (brain derived neurotrophic factor): score 0.30; CTD; 2 papers
- CACNA1D (calcium voltage-gated channel subunit alpha1 D): score 0.30; CTD; 1 papers
- GJB2 (gap junction protein beta 2): score 0.30; CTD; 1 papers
- GJB3 (gap junction protein beta 3): score 0.30; CTD; 1 papers
- SMAD4 (SMAD family member 4): score 0.30; CTD; 1 papers
- MITF (melanocyte inducing transcription factor): score 0.30; CTD; 1 papers
- NR4A2 (nuclear receptor subfamily 4 group A member 2): score 0.30; CTD; 4 papers
- PAX3 (paired box 3): score 0.30; CTD; 1 papers
- POLD1 (DNA polymerase delta 1, catalytic subunit): score 0.30; CTD; 1 papers
- CDC14A (cell division cycle 14A): score 0.30; CTD; 1 papers
- OTOF (otoferlin): score 0.30; CTD; 1 papers
- CLDN14 (claudin 14): score 0.30; CTD; 1 papers
- PCDH15 (protocadherin related 15): score 0.30; CTD; 1 papers
- ESPN (espin): score 0.30; CTD; 2 papers
- SERAC1 (serine active site containing 1): score 0.30; CTD; 1 papers
- TMTC2 (transmembrane O-mannosyltransferase targeting cadherins 2): score 0.30; CTD; 1 papers
- SLC26A5 (solute carrier family 26 member 5): score 0.30; CTD; 1 papers
- PJVK (pejvakin): score 0.30; CTD; 1 papers
